# corneal fibroblast cell line

Organism: Homo sapiens
Source: TISSUES (Jensen lab), knowledge channel; confidence from 1 to 5
Aspect: BrendaTissueOBO

Genes annotated directly (1):
- SH3BP4 (SH3 domain binding protein 4): confidence 4, UniProtKB-RC

Identifier: BTO:0003346
Parent terms: is a corneal cell line
